Oropharyngeal Carcinoma
Homo sapiens, Harmonizome dataset DisGeNET Gene-Disease Associations

Link: https://www.disgenet.org/browser/0/1/0/C2349952
Set type: disease
Association: gene-disease associations curated from genetic association studies
Measurement: genetic association by data aggregation from genome-wide association and other genetic association studies

Genes (104):
- TYMP (thymidine phosphorylase)
- MDM4 (MDM4 regulator of p53)
- APOBEC3A_B (APOBEC3A and APOBEC3B deletion hybrid)
- HSPA5 (heat shock protein family A (Hsp70) member 5)
- XBP1 (X-box binding protein 1)
- PPP1R2C (PPP1R2 family member C)
- CASP8 (caspase 8)
- ZNF248 (zinc finger protein 248)
- FOXM1 (forkhead box M1)
- SIRPA (signal regulatory protein alpha)
- MVP (major vault protein)
- NEIL2 (nei like DNA glycosylase 2)
- HLA-DRB1 (major histocompatibility complex, class II, DR beta 1)
- NFKB1 (nuclear factor kappa B subunit 1)
- DEFB103B (defensin beta 103B)
- IL1A (interleukin 1 alpha)
- CD274 (CD274 molecule)
- PRKDC (protein kinase, DNA-activated, catalytic subunit)
- CD44 (CD44 molecule (IN blood group))
- MMP8 (matrix metallopeptidase 8)
- KRAS (KRas proto-oncogene, GTPase)
- ZBTB32 (zinc finger and BTB domain containing 32)
- PDCD1 (programmed cell death 1)
- CXCL8 (C-X-C motif chemokine ligand 8)
- PIK3CB (phosphatidylinositol-4,5-bisphosphate 3-kinase catalytic subunit beta)
- BBC3 (BCL2 binding component 3)
- MPZ (myelin protein zero)
- NR0B1 (nuclear receptor subfamily 0 group B member 1)
- ADH1C (alcohol dehydrogenase 1C (class I), gamma polypeptide)
- CASP3 (caspase 3)
- PEG3 (paternally expressed 3)
- DKK1 (dickkopf Wnt signaling pathway inhibitor 1)
- CTNNB1 (catenin beta 1)
- MDM2 (MDM2 proto-oncogene)
- ATR (ATR checkpoint kinase)
- EPHX1 (epoxide hydrolase 1)
- FANCD2 (FA complementation group D2)
- PPAN-P2RY11 (PPAN-P2RY11 readthrough)
- IL6 (interleukin 6)
- LEPR (leptin receptor)
- ERCC1 (ERCC excision repair 1, endonuclease non-catalytic subunit)
- SPARC (secreted protein acidic and cysteine rich)
- NDRG1 (N-myc downstream regulated 1)
- PMAIP1 (phorbol-12-myristate-13-acetate-induced protein 1)
- TGFB1 (transforming growth factor beta 1)
- E2F4 (E2F transcription factor 4)
- IL2 (interleukin 2)
- HLA-DQA1 (major histocompatibility complex, class II, DQ alpha 1)
- AKT1 (AKT serine/threonine kinase 1)
- MTAP (methylthioadenosine phosphorylase)
- MCL1 (MCL1 apoptosis regulator, BCL2 family member)
- WDFY3 (WD repeat and FYVE domain containing 3)
- IL10 (interleukin 10)
- MGMT (O-6-methylguanine-DNA methyltransferase)
- ALDH2 (aldehyde dehydrogenase 2 family member)
- CDKN2A (cyclin dependent kinase inhibitor 2A)
- CRP (C-reactive protein)
- CTTN (cortactin)
- SIAH1 (siah E3 ubiquitin protein ligase 1)
- GSTM3 (glutathione S-transferase mu 3)
- GRHL2 (grainyhead like transcription factor 2)
- PMP22 (peripheral myelin protein 22)
- NPC1 (NPC intracellular cholesterol transporter 1)
- TUBB3 (tubulin beta 3 class III)
- GAL (galanin and GMAP prepropeptide)
- EGFR (epidermal growth factor receptor)
- ESR1 (estrogen receptor 1)
- PIK3CD (phosphatidylinositol-4,5-bisphosphate 3-kinase catalytic subunit delta)
- GALR2 (galanin receptor 2)
- GALR1 (galanin receptor 1)
- PIK3CG (phosphatidylinositol-4,5-bisphosphate 3-kinase catalytic subunit gamma)
- ASS1 (argininosuccinate synthase 1)
- ADH5 (alcohol dehydrogenase 5 (class III), chi polypeptide)
- TP53 (tumor protein p53)
- ADH1B (alcohol dehydrogenase 1B (class I), beta polypeptide)
- WIF1 (Wnt inhibitory factor 1)
- BCL2 (BCL2 apoptosis regulator)
- CCND1 (cyclin D1)
- SMUG1 (single-strand-selective monofunctional uracil-DNA glycosylase 1)
- ARHGAP24 (Rho GTPase activating protein 24)
- VPS37A (VPS37A subunit of ESCRT-I)
- GSTP1 (glutathione S-transferase pi 1)
- TP73 (tumor protein p73)
- NOTCH1 (notch receptor 1)
- IL1B (interleukin 1 beta)
- RRM2B (ribonucleotide reductase regulatory TP53 inducible subunit M2B)
- TIMP1 (TIMP metallopeptidase inhibitor 1)
- NAT2 (N-acetyltransferase 2)
- E2F1 (E2F transcription factor 1)
- DEFB103A (defensin beta 103A)
- DCLK1 (doublecortin like kinase 1)
- PPAN (peter pan homolog)
- HLA-DQB1 (major histocompatibility complex, class II, DQ beta 1)
- APOBEC3A (apolipoprotein B mRNA editing enzyme catalytic subunit 3A)
- TLR4 (toll like receptor 4)
- PIK3CA (phosphatidylinositol-4,5-bisphosphate 3-kinase catalytic subunit alpha)
- EPB41L3 (erythrocyte membrane protein band 4.1 like 3)
- GSTM1 (glutathione S-transferase mu 1)
- MED15 (mediator complex subunit 15)
- KCNC4 (potassium voltage-gated channel subfamily C member 4)
- ERN1 (endoplasmic reticulum to nucleus signaling 1)
- DSP (desmoplakin)
- SCO2 (synthesis of cytochrome C oxidase 2)
- PDCD4 (programmed cell death 4)
